1,3-beta-D-glucan synthase activity
Candida parapsilosis CDC317, Gene Ontology annotations

Catalysis of the reaction: UDP-glucose + [(1->3)-beta-D-glucosyl](n) = UDP + [(1->3)-beta-D-glucosyl](n+1).

Identifier: GO:0003843
Synonyms: beta-1,3-glucan synthase activity; callose synthase activity
Parent terms: is a UDP-glucosyltransferase activity
Aspect: molecular function
Evidence codes: IEA electronic annotation

Genes annotated directly (2):
- FKS2: enables, IEA
- GSL1 (Gsl1p): enables, IEA
